Disease: Leber congenital amaurosis 15
Species: Homo sapiens
Database: Alliance of Genome Resources disease annotations
Description: A Leber congenital amaurosis that has material basis in mutation in the TULP1 gene on chromosome 6p21.3.
Identifier: DOID:0110189
Synonyms: LCA15
Parent terms: is a autosomal recessive disease; is a Leber congenital amaurosis
Evidence codes: IAGP association of genotype and phenotype

Associated genes (1):
- TULP1 (TUB like protein 1): implicated, IAGP
